humerus epiphysis
Mus musculus, Alliance of Genome Resources curated wild-type expression

Identifier: EMAPA:38224
Parent terms: is a long bone epiphysis; part of humerus
Aspect: anatomical structure

Genes expressed here (7):
- Col2a1 (collagen, type II, alpha 1): (TS27, RNA in situ) PMID:22155508; (TS28, RNA in situ) PMID:22155508; 1 more
- Hdac4 (histone deacetylase 4): (TS23, immunohistochemistry) PMID:22318228
- Ihh (Indian hedgehog): (TS28, RNA in situ) PMID:22155508; (TS23, RNA in situ) PMID:22155508; 1 more
- Mef2c (myocyte enhancer factor 2C): (TS23, immunohistochemistry) PMID:22318228
- Sik3 (SIK family kinase 3): (TS23, immunohistochemistry) PMID:22318228
- Sox9 (SRY (sex determining region Y)-box 9): (TS23, immunohistochemistry) PMID:22318228
- Ucma (upper zone of growth plate and cartilage matrix associated): (TS27, RNA in situ) PMID:22155508; (TS27, RNA in situ) PMID:18156182; 1 more
